Organism: Rattus norvegicus
Source: Reactome, Enrichment Map gene sets
Note: members projected from human orthologs

Genes (7):
Agps Awat1 Awat2 Dhrs7b Far1 Far2 Gnpat

Pathway: Wax and plasmalogen biosynthesis
Identifier: R-RNO-8848584.1
